HBB
Homo sapiens, Enrichr library BioPlex 2017

Set type: proteins that physically interact with the named protein or belong to its complex
Resource: http://bioplex.hms.harvard.edu/

Genes (31):
- AGA (aspartylglucosaminidase)
- APCDD1 (APC down-regulated 1)
- BMP5 (bone morphogenetic protein 5)
- COPS3 (COP9 signalosome subunit 3)
- CYTIP (cytohesin 1 interacting protein)
- DACH1 (dachshund family transcription factor 1)
- DHRS2 (dehydrogenase/reductase 2)
- FAM234B (family with sequence similarity 234 member B)
- FRMD1 (FERM domain containing 1)
- GDPD1 (glycerophosphodiester phosphodiesterase domain containing 1)
- GK (glycerol kinase)
- GRID1 (glutamate ionotropic receptor delta type subunit 1)
- GSTT1 (glutathione S-transferase theta 1)
- H2BC11 (H2B clustered histone 11)
- HSPA8 (heat shock protein family A (Hsp70) member 8)
- JOSD2 (Josephin domain containing 2)
- LPAR2 (lysophosphatidic acid receptor 2)
- MAPK6 (mitogen-activated protein kinase 6)
- MDM4 (MDM4 regulator of p53)
- MGAT4B (alpha-1,3-mannosyl-glycoprotein 4-beta-N-acetylglucosaminyltransferase B)
- MSL2 (MSL complex subunit 2)
- NDUFAF5 (NADH:ubiquinone oxidoreductase complex assembly factor 5)
- PGPEP1 (pyroglutamyl-peptidase I)
- PLXNB1 (plexin B1)
- PNKP (polynucleotide kinase 3'-phosphatase)
- PNPLA1 (patatin like domain 1, omega-hydroxyceramide transacylase)
- PSMC5 (proteasome 26S subunit, ATPase 5)
- SEMG2 (semenogelin 2)
- SLC2A14 (solute carrier family 2 member 14)
- TMEM92 (transmembrane protein 92)
- UPF3A (UPF3A regulator of nonsense mediated mRNA decay)
